GO term: organ growth
Species: Bos taurus
Database: Gene Ontology annotations
Description: The increase in size or mass of an organ. Organs are commonly observed as visibly distinct structures, but may also exist as loosely associated clusters of cells that function together as to perform a specific function.
Identifier: GO:0035265
Parent terms: is a multicellular organismal process; is a developmental growth
Child terms with annotated genes: heart growth (7); lung growth (2); prostate gland growth (1); bone growth (9)
Aspect: biological process
Evidence codes: IEA electronic annotation; ISS sequence or structural similarity

Genes annotated directly (4):
- CLDN18 (claudin 18): involved in, ISS; IEA
- DLL1 (delta like canonical Notch ligand 1): involved in, IEA
- IER3IP1 (immediate early response 3 interacting protein 1): involved in, ISS
- YAP1 (Yes1 associated transcriptional regulator): involved in, IEA

Further genes annotated to more specific terms (19):
- NPPC (natriuretic peptide C)
- DDR2 (discoidin domain receptor tyrosine kinase 2)
- ANXA6 (annexin A6)
- DIPK2A (divergent protein kinase domain 2A)
- CER1 (cerberus 1, DAN family BMP antagonist)
- MESP1 (mesoderm posterior bHLH transcription factor 1)
- ADPRHL1 (ADP-ribosylhydrolase like 1)
- EVC (EvC ciliary complex subunit 1)
- TGFB2 (transforming growth factor beta 2)
- FGF10 (fibroblast growth factor 10)
- PSAP (prosaposin)
- ATF2 (activating transcription factor 2)
- LEPR (leptin receptor)
- LEP (leptin)
- NOTCH1 (notch receptor 1)
- RARG (retinoic acid receptor gamma)
- BMP10 (bone morphogenetic protein 10)
- S1PR1 (sphingosine-1-phosphate receptor 1)
- FGF7 (fibroblast growth factor 7)
